Organism: Homo sapiens
Source: miEAA, GO Annotations indirect mature

microRNAs (494):
hsa-miR-891b, hsa-miR-17-5p, hsa-miR-145-5p, hsa-let-7b-5p, hsa-miR-4711-3p, hsa-miR-6883-5p, hsa-miR-103a-2-5p, hsa-miR-3666, hsa-miR-3681-3p, hsa-miR-3681-5p, hsa-miR-1537-3p, hsa-miR-515-5p, hsa-miR-650, hsa-miR-19b-3p, hsa-miR-3937, hsa-miR-8073, hsa-miR-7-5p, hsa-miR-520b-3p, hsa-miR-4435, hsa-miR-2467-3p, hsa-miR-4644, hsa-miR-7113-3p, hsa-miR-934, hsa-miR-410-3p, hsa-miR-8061,
hsa-miR-378a-3p, hsa-miR-216b-5p, hsa-miR-155-5p, hsa-miR-4762-3p, hsa-miR-335-3p, hsa-miR-6878-5p, hsa-miR-3129-3p, hsa-miR-7106-5p, hsa-let-7f-1-3p, hsa-miR-21-5p, hsa-miR-203a-5p, hsa-miR-4726-5p, hsa-miR-4267, hsa-miR-548m, hsa-miR-4639-5p, hsa-miR-519d-3p, hsa-miR-372-5p, hsa-miR-520h, hsa-let-7e-5p, hsa-miR-17-3p, hsa-miR-5011-5p, hsa-miR-30e-3p, hsa-miR-215-5p, hsa-miR-1250-3p, hsa-miR-217-5p,
hsa-miR-487b-3p, hsa-miR-5692a, hsa-miR-374c-5p, hsa-miR-136-3p, hsa-miR-339-5p, hsa-miR-545-3p, hsa-miR-3606-3p, hsa-miR-411-3p, hsa-miR-7856-5p, hsa-miR-3180-5p, hsa-miR-4443, hsa-miR-487a-5p, hsa-miR-548as-3p, hsa-miR-4700-5p, hsa-miR-3612, hsa-miR-1207-5p, hsa-miR-513c-3p, hsa-miR-3926, hsa-miR-4469, hsa-miR-3138, hsa-miR-1228-3p, hsa-miR-595, hsa-miR-578, hsa-miR-505-3p, hsa-miR-770-5p,
hsa-miR-3688-5p, hsa-miR-665, hsa-miR-6826-5p, hsa-miR-33a-3p, hsa-miR-24-3p, hsa-miR-1252-5p, hsa-miR-331-5p, hsa-miR-208a-5p, hsa-let-7f-5p, hsa-miR-4452, hsa-miR-935, hsa-miR-6730-5p, hsa-miR-4756-3p, hsa-miR-128-3p, hsa-miR-4468, hsa-miR-548ap-3p, hsa-miR-330-3p, hsa-miR-5195-3p, hsa-miR-6499-3p, hsa-miR-199a-5p, hsa-miR-224-3p, hsa-miR-579-3p, hsa-miR-140-5p, hsa-miR-374a-5p, hsa-miR-181b-5p,
hsa-miR-29a-3p, hsa-miR-527, hsa-miR-497-5p, hsa-miR-4433a-3p, hsa-miR-146a-5p, hsa-miR-550b-2-5p, hsa-miR-8059, hsa-miR-107, hsa-miR-126-5p, hsa-miR-4425, hsa-miR-4654, hsa-miR-221-3p, hsa-miR-148b-3p, hsa-miR-144-3p, hsa-miR-27a-3p, hsa-miR-5588-3p, hsa-miR-8063, hsa-miR-655-5p, hsa-miR-223-3p, hsa-miR-4529-5p, hsa-miR-5007-3p, hsa-miR-1827, hsa-miR-550a-5p, hsa-miR-194-5p, hsa-miR-6511a-5p,
hsa-miR-4307, hsa-miR-4291, hsa-miR-548ah-5p, hsa-miR-4512, hsa-miR-4677-3p, hsa-miR-548f-5p, hsa-miR-6884-5p, hsa-miR-153-5p, hsa-miR-369-3p, hsa-miR-6756-5p, hsa-miR-4264, hsa-miR-5692b, hsa-miR-5583-3p, hsa-miR-526b-5p, hsa-miR-1271-3p, hsa-miR-7852-3p, hsa-miR-6766-5p, hsa-miR-542-3p, hsa-miR-6744-3p, hsa-miR-455-3p, hsa-miR-138-1-3p, hsa-miR-4295, hsa-miR-6807-5p, hsa-miR-15b-5p, hsa-miR-6825-5p,
hsa-miR-4666a-3p, hsa-miR-6760-3p, hsa-miR-19a-3p, hsa-miR-7111-3p, hsa-miR-6852-5p, hsa-miR-4768-3p, hsa-miR-6809-3p, hsa-miR-300, hsa-miR-4667-3p, hsa-miR-1-3p, hsa-miR-588, hsa-miR-4279, hsa-miR-183-3p, hsa-miR-6848-3p, hsa-miR-548s, hsa-miR-6763-5p, hsa-miR-375-3p, hsa-let-7i-5p, hsa-let-7d-5p, hsa-miR-6838-5p, hsa-miR-30a-5p, hsa-miR-31-5p, hsa-miR-526b-3p, hsa-miR-221-5p, hsa-miR-152-3p,
hsa-miR-6758-3p, hsa-let-7c-3p, hsa-miR-4784, hsa-miR-1208, hsa-miR-624-3p, hsa-miR-4481, hsa-miR-942-5p, hsa-miR-6840-3p, hsa-miR-548c-3p, hsa-miR-520d-3p, hsa-miR-3065-5p, hsa-miR-8089, hsa-miR-10b-5p, hsa-miR-424-5p, hsa-miR-7109-3p, hsa-miR-6881-3p, hsa-miR-922, hsa-miR-3664-3p, hsa-miR-3618, hsa-miR-6806-5p, hsa-miR-372-3p, hsa-miR-7161-3p, hsa-miR-548aa, hsa-miR-4680-3p, hsa-miR-6780a-3p,
hsa-miR-548g-5p, hsa-miR-5585-3p, hsa-miR-656-3p, hsa-miR-6818-5p, hsa-miR-4775, hsa-miR-615-3p, hsa-miR-8060, hsa-miR-383-3p, hsa-miR-4695-5p, hsa-miR-6790-5p, hsa-miR-513a-3p, hsa-miR-208b-5p, hsa-miR-891a-3p, hsa-miR-146b-5p, hsa-miR-454-3p, hsa-miR-23b-3p, hsa-miR-3150b-3p, hsa-miR-92a-3p, hsa-miR-130b-5p, hsa-miR-27a-5p, hsa-miR-302d-3p, hsa-miR-548aw, hsa-miR-5586-3p, hsa-miR-548x-5p, hsa-miR-4538,
hsa-miR-301b-3p, hsa-miR-484, hsa-let-7g-5p, hsa-miR-6758-5p, hsa-miR-600, hsa-let-7a-5p, hsa-miR-4292, hsa-miR-4502, hsa-miR-26b-5p, hsa-miR-6866-3p, hsa-miR-218-5p, hsa-miR-377-5p, hsa-miR-6755-5p, hsa-miR-148a-3p, hsa-miR-664b-3p, hsa-miR-7153-5p, hsa-miR-4796-3p, hsa-miR-6878-3p, hsa-miR-1910-3p, hsa-miR-4483, hsa-miR-4506, hsa-miR-6086, hsa-miR-93-5p, hsa-miR-516a-3p, hsa-miR-202-3p,
hsa-miR-4797-3p, hsa-miR-655-3p, hsa-miR-26a-5p, hsa-miR-3175, hsa-miR-16-5p, hsa-let-7b-3p, hsa-miR-301a-3p, hsa-miR-185-5p, hsa-miR-130b-3p, hsa-miR-4427, hsa-miR-4693-3p, hsa-miR-765, hsa-miR-3672, hsa-miR-204-5p, hsa-miR-1909-3p, hsa-miR-181a-5p, hsa-miR-493-3p, hsa-miR-4735-5p, hsa-miR-5700, hsa-miR-6513-3p, hsa-miR-519c-3p, hsa-miR-363-5p, hsa-miR-7-1-3p, hsa-miR-520c-3p, hsa-miR-30b-5p,
hsa-miR-192-5p, hsa-miR-4697-3p, hsa-miR-6864-3p, hsa-miR-3150a-3p, hsa-miR-520g-3p, hsa-miR-320a-3p, hsa-miR-302b-3p, hsa-miR-636, hsa-miR-1227-3p, hsa-miR-2117, hsa-miR-563, hsa-miR-6083, hsa-miR-206, hsa-miR-98-3p, hsa-miR-6838-3p, hsa-miR-6124, hsa-miR-8069, hsa-miR-130a-3p, hsa-miR-5190, hsa-miR-4712-5p, hsa-miR-376c-3p, hsa-miR-216a-3p, hsa-miR-5010-3p, hsa-miR-4667-5p, hsa-miR-106b-5p,
hsa-miR-4276, hsa-miR-6843-3p, hsa-miR-5692c, hsa-miR-3147, hsa-miR-1304-3p, hsa-miR-3924, hsa-miR-4678, hsa-miR-103a-3p, hsa-miR-6745, hsa-miR-4640-5p, hsa-miR-3919, hsa-miR-125b-5p, hsa-miR-4252, hsa-miR-7853-5p, hsa-miR-1260b, hsa-miR-1247-5p, hsa-miR-20b-3p, hsa-miR-23a-3p, hsa-miR-4701-5p, hsa-miR-190a-3p, hsa-miR-4263, hsa-miR-6736-3p, hsa-miR-335-5p, hsa-miR-4641, hsa-miR-5094,
hsa-miR-4471, hsa-miR-548aj-5p, hsa-miR-380-5p, hsa-miR-5187-3p, hsa-miR-2113, hsa-miR-3609, hsa-miR-20b-5p, hsa-miR-149-5p, hsa-miR-154-5p, hsa-miR-4268, hsa-miR-20a-5p, hsa-miR-519b-3p, hsa-miR-6867-5p, hsa-miR-15a-5p, hsa-let-7a-3p, hsa-miR-4757-5p, hsa-miR-4760-5p, hsa-miR-7850-5p, hsa-miR-3975, hsa-miR-27b-3p, hsa-miR-582-3p, hsa-miR-6791-5p, hsa-miR-6508-3p, hsa-miR-522-3p, hsa-miR-550a-3-5p,
hsa-miR-651-3p, hsa-miR-188-5p, hsa-miR-4738-3p, hsa-miR-4635, hsa-miR-6730-3p, hsa-miR-3188, hsa-miR-98-5p, hsa-miR-329-3p, hsa-miR-5002-3p, hsa-miR-6805-5p, hsa-miR-6516-5p, hsa-miR-5583-5p, hsa-miR-1236-5p, hsa-miR-3187-3p, hsa-miR-4795-3p, hsa-miR-629-3p, hsa-miR-124-3p, hsa-miR-576-5p, hsa-miR-379-3p, hsa-miR-3611, hsa-miR-101-3p, hsa-miR-30d-3p, hsa-miR-154-3p, hsa-miR-618, hsa-let-7c-5p,
hsa-miR-149-3p, hsa-miR-519a-3p, hsa-miR-8055, hsa-miR-4720-3p, hsa-miR-548az-5p, hsa-miR-758-5p, hsa-miR-6804-3p, hsa-miR-1251-5p, hsa-miR-181d-5p, hsa-miR-4433a-5p, hsa-miR-328-3p, hsa-miR-486-3p, hsa-miR-6750-5p, hsa-miR-1294, hsa-miR-548t-5p, hsa-miR-940, hsa-miR-4458, hsa-miR-181c-5p, hsa-miR-1293, hsa-miR-6830-5p, hsa-miR-4316, hsa-miR-451a, hsa-miR-6515-5p, hsa-miR-6732-3p, hsa-miR-3662,
hsa-miR-142-3p, hsa-miR-212-3p, hsa-miR-4804-3p, hsa-miR-574-5p, hsa-miR-4670-3p, hsa-miR-520a-3p, hsa-miR-5582-3p, hsa-miR-7155-3p, hsa-miR-203a-3p, hsa-miR-6793-3p, hsa-miR-4763-3p, hsa-miR-4306, hsa-miR-4257, hsa-miR-373-3p, hsa-miR-487b-5p, hsa-miR-3675-3p, hsa-miR-8081, hsa-miR-6849-5p, hsa-miR-7977, hsa-miR-1245a, hsa-miR-374b-5p, hsa-miR-939-5p, hsa-miR-8062, hsa-miR-518a-5p, hsa-miR-5197-3p,
hsa-miR-205-3p, hsa-miR-4728-5p, hsa-miR-127-3p, hsa-miR-6721-5p, hsa-miR-106a-5p, hsa-miR-30a-3p, hsa-miR-6856-5p, hsa-miR-29c-3p, hsa-miR-302c-3p, hsa-miR-1270, hsa-miR-362-3p, hsa-miR-3659, hsa-miR-16-1-3p, hsa-miR-1470, hsa-miR-32-3p, hsa-miR-4769-5p, hsa-miR-1277-5p, hsa-miR-7154-5p, hsa-miR-2278, hsa-miR-6789-3p, hsa-miR-4649-3p, hsa-miR-324-3p, hsa-miR-744-5p, hsa-miR-4753-3p, hsa-miR-195-5p,
hsa-miR-485-5p, hsa-miR-1343-5p, hsa-miR-2467-5p, hsa-miR-92b-3p, hsa-miR-381-3p, hsa-miR-520e-3p, hsa-miR-5696, hsa-miR-20a-3p, hsa-miR-7159-5p, hsa-miR-302e, hsa-miR-132-3p, hsa-miR-4500, hsa-miR-7-2-3p, hsa-miR-8485, hsa-miR-3658, hsa-miR-191-5p, hsa-miR-186-5p, hsa-miR-8079, hsa-miR-6722-3p, hsa-miR-7705, hsa-miR-1468-3p, hsa-miR-2114-5p, hsa-miR-1238-3p, hsa-miR-885-3p, hsa-miR-105-5p,
hsa-miR-211-5p, hsa-miR-6869-5p, hsa-miR-4453, hsa-miR-6507-3p, hsa-miR-10a-5p, hsa-miR-548t-3p, hsa-miR-3529-3p, hsa-miR-125b-1-3p, hsa-miR-6785-5p, hsa-miR-873-3p, hsa-miR-4658, hsa-miR-504-5p, hsa-miR-1910-5p, hsa-miR-6807-3p, hsa-miR-4745-5p, hsa-miR-6822-5p, hsa-miR-302a-3p, hsa-miR-32-5p, hsa-miR-323a-5p

microRNA set: non-canonical Wnt signaling pathway (GO:0035567)
